# Ventricular fibrillation

Organism: Homo sapiens
Source: Human Phenotype Ontology gene annotations

Uncontrolled contractions of muscles fibers in the left ventricle not producing contraction of the left ventricle. Ventricular fibrillation usually begins with a ventricular premature contraction and a short run of rapid ventricular tachycardia degenerating into uncoordinating ventricular fibrillations.

Genes with this phenotype in their diseases (55):
- MYL2 (myosin light chain 2): hypertrophic cardiomyopathy 10 (OMIM:608758, 1/7)
- KCNE3 (potassium voltage-gated channel subfamily E regulatory subunit 3): Brugada syndrome (ORPHA:130, occasional); Brugada syndrome 6 (OMIM:613119)
- DPP6 (dipeptidyl peptidase like 6): ventricular fibrillation, paroxysmal familial, 2 (OMIM:612956)
- CACNA2D1 (calcium voltage-gated channel auxiliary subunit alpha2delta 1): Brugada syndrome (ORPHA:130, occasional); Congenital short QT syndrome (ORPHA:51083, occasional)
- AKAP9 (A-kinase anchoring protein 9): Brugada syndrome (ORPHA:130, occasional)
- ALG10B (ALG10 alpha-1,2-glucosyltransferase B): long QT syndrome 2 (OMIM:613688)
- SCNN1A (sodium channel epithelial 1 subunit alpha): Brugada syndrome (ORPHA:130, occasional)
- SNTA1 (syntrophin alpha 1): long QT syndrome 12 (OMIM:612955)
- CACNB2 (calcium voltage-gated channel auxiliary subunit beta 2): Brugada syndrome (ORPHA:130, occasional)
- RYR2 (ryanodine receptor 2): Cardiac Arrhythmias (OMIM:115000)
- BAG5 (BAG cochaperone 5): cardiomyopathy, dilated, 2F (OMIM:619747)
- KCNJ2 (potassium inwardly rectifying channel subfamily J member 2): Congenital short QT syndrome (ORPHA:51083, occasional)
- KCNE2 (potassium voltage-gated channel subfamily E regulatory subunit 2): long QT syndrome 6 (OMIM:613693, 2/3)
- KCNE1 (potassium voltage-gated channel subfamily E regulatory subunit 1): long QT syndrome 5 (OMIM:613695, 1/2); Jervell and Lange-Nielsen syndrome (ORPHA:90647, occasional)
- KCNJ18 (potassium inwardly rectifying channel subfamily J member 18): Thyrotoxic periodic paralysis (ORPHA:79102, occasional)
- DSP (desmoplakin): arrhythmogenic right ventricular dysplasia 8 (OMIM:607450, 2/11)
- TRPM4 (transient receptor potential cation channel subfamily M member 4): Brugada syndrome (ORPHA:130, occasional)
- KCNE5 (potassium voltage-gated channel subfamily E regulatory subunit 5): Brugada syndrome (ORPHA:130, occasional)
- DHCR7 (7-dehydrocholesterol reductase): Smith-Lemli-Opitz syndrome (OMIM:270400, 1/1)
- SLMAP (sarcolemma associated protein): Brugada syndrome (ORPHA:130, occasional)
- ABCC9 (ATP binding cassette subfamily C member 9): Brugada syndrome (ORPHA:130, occasional)
- SCN3B (sodium voltage-gated channel beta subunit 3): Brugada syndrome (ORPHA:130, occasional)
- TANGO2 (transport and golgi organization 2 homolog): recurrent metabolic encephalomyopathic crises-rhabdomyolysis-cardiac arrhythmia-intellectual disability syndrome (OMIM:616878)
- CACNA1S (calcium voltage-gated channel subunit alpha1 S): Thyrotoxic periodic paralysis (ORPHA:79102, occasional)
- CALM1 (calmodulin 1): long QT syndrome 14 (OMIM:616247, 4/4); catecholaminergic polymorphic ventricular tachycardia 4 (OMIM:614916, 1/13)
- SCN2B (sodium voltage-gated channel beta subunit 2): Brugada syndrome (ORPHA:130, occasional)
- KCNQ1 (potassium voltage-gated channel subfamily Q member 1): Jervell and Lange-Nielsen syndrome (ORPHA:90647, occasional); short QT syndrome type 2 (OMIM:609621, occasional); long QT syndrome 1 (OMIM:192500, 1/3); 1 more
- TECRL (trans-2,3-enoyl-CoA reductase like): catecholaminergic polymorphic ventricular tachycardia 3 (OMIM:614021, 4/6)
- HCN4 (hyperpolarization activated cyclic nucleotide gated potassium channel 4): Brugada syndrome (ORPHA:130, occasional); sick sinus syndrome 2, autosomal dominant (OMIM:163800, 1/1)
- GYG1 (glycogenin 1): Glycogen storage disease with severe cardiomyopathy due to glycogenin deficiency (ORPHA:263297, frequent); glycogen storage disease XV (OMIM:613507, 1/1)
- MYBPC3 (myosin binding protein C3): hypertrophic cardiomyopathy 4 (OMIM:115197)
- SLC4A3 (solute carrier family 4 member 3): Congenital short QT syndrome (ORPHA:51083, occasional); short QT syndrome 7 (OMIM:620231)
- RANGRF (RAN guanine nucleotide release factor): Brugada syndrome (ORPHA:130, occasional)
- KCNH2 (potassium voltage-gated channel subfamily H member 2): long QT syndrome 2 (OMIM:613688); Congenital short QT syndrome (ORPHA:51083, occasional)
- PKP2 (plakophilin 2): Brugada syndrome (ORPHA:130, occasional)
- SCN1B (sodium voltage-gated channel beta subunit 1): Brugada syndrome (ORPHA:130, occasional); Brugada syndrome 5 (OMIM:612838)
- PRKAG2 (protein kinase AMP-activated non-catalytic subunit gamma 2): lethal congenital glycogen storage disease of heart (OMIM:261740, 1/5)
- SEMA3A (semaphorin 3A): Brugada syndrome (ORPHA:130, occasional)
- KCND3 (potassium voltage-gated channel subfamily D member 3): Brugada syndrome (ORPHA:130, occasional)
- CALM2 (calmodulin 2): long QT syndrome 15 (OMIM:616249, 2/6)
- ACTC1 (actin alpha cardiac muscle 1): hypertrophic cardiomyopathy 11 (OMIM:612098, 2/9)
- KCNJ8 (potassium inwardly rectifying channel subfamily J member 8): Brugada syndrome (ORPHA:130, occasional)
- GABRA3 (gamma-aminobutyric acid type A receptor subunit alpha3): Thyrotoxic periodic paralysis (ORPHA:79102, occasional)
- CLCNKB (chloride voltage-gated channel Kb): Gitelman syndrome (ORPHA:358, very rare)
- CACNA1C (calcium voltage-gated channel subunit alpha1 C): Brugada syndrome (ORPHA:130, occasional); long QT syndrome 8 (OMIM:618447, 1/7)
- SCN10A (sodium voltage-gated channel alpha subunit 10): Brugada syndrome (ORPHA:130, occasional)
- GPD1L (glycerol-3-phosphate dehydrogenase 1 like): Brugada syndrome (ORPHA:130, occasional); Brugada syndrome 2 (OMIM:611777)
- ACADVL (acyl-CoA dehydrogenase very long chain): Very long chain acyl-CoA dehydrogenase deficiency (ORPHA:26793, very rare)
- SCN5A (sodium voltage-gated channel alpha subunit 5): Brugada syndrome 1 (OMIM:601144, 26/49); Brugada syndrome (ORPHA:130, occasional); Ventricular Fibrillation, Paroxysmal Familial, 1 (OMIM:603829); 1 more
- MYL3 (myosin light chain 3): hypertrophic cardiomyopathy 8 (OMIM:608751)
- ALPK3 (alpha kinase 3): cardiomyopathy, familial hypertrophic 27 (OMIM:618052, 2/16)
- TNNC1 (troponin C1, slow skeletal and cardiac type): hypertrophic cardiomyopathy 13 (OMIM:613243)
- SLC12A3 (solute carrier family 12 member 3): Gitelman syndrome (ORPHA:358, very rare)
- EMD (emerin): dilated cardiomyopathy 3C (OMIM:301163, 1/1)
- NDUFB11 (NADH:ubiquinone oxidoreductase subunit B11): linear skin defects with multiple congenital anomalies 3 (OMIM:300952, 1/2)

Identifier: HP:0001663
Parent terms: is a Ventricular arrhythmia
